Gene set: integrin alphav-beta1 complex
Species: Homo sapiens
Database: Harmonizome dataset COMPARTMENTS Text-mining Protein Localization Evidence Scores
Description: An integrin complex that comprises one alphav subunit and one beta1 subunit. (Gene Ontology, GO_0034682)
Set type: cellular component
Association: protein-cellular component associations from automated text-mining of biomedical literature
Measurement: association by text-mining

Genes (12):
SEBOX, FN1, ANGPT2, RTN4R, ITGB1, ITGA5, PCLAF, IAPP, BCL2, TNC, SPP1, OSM
